Organism: Homo sapiens
Source: Orphanet rare diseases and associated genes

Associated genes (1):
- HSD3B2 (hydroxy-delta-5-steroid dehydrogenase, 3 beta- and steroid delta-isomerase 2): disease-causing germline mutation(s)

Disease: Congenital adrenal hyperplasia due to 3-beta-hydroxysteroid dehydrogenase deficiency
A rare form of congenital adrenal hyperplasia (CAH) due to 3-beta-hydroxysteroid dehydrogenase (HSD3B2) deficiency and characterized by salt-wasting and non-salt wasting CAH with a wide variety of symptoms, including glucocorticoid and mineralocorticoid deficiencies in both sexes. Salt wasting can lead to dehydration and hypotension in the first few weeks of life. Affected males had undervirilization manifesting as a micropenis to severe perineoscrotal hypospadias. Females show normal or mildly virilized external genitalia (mild clitoromegaly, labial fusion) due to dehydroepiandrosterone (DHEA) accumulation and conversion to androgens by the normal HSD3B1.
Identifier: ORPHA:90791
Parent terms: is a 46,XX difference of sex development induced by fetal androgens excess; is a 46,XY difference of sex development due to adrenal and testicular steroidogenesis defect; is a Congenital adrenal hyperplasia
